Gene set: UGCG
Species: Homo sapiens
Database: Enrichr library BioPlex 2017
Set type: proteins that physically interact with the named protein or belong to its complex
Resource: http://bioplex.hms.harvard.edu/

Genes (10):
MRAP2 TNFRSF10A TNFRSF10B CD83 SLC20A1 TMEM231 TSPAN3 RUSF1 PTGIR HEPACAM2
